Organism: Xenopus laevis
Source: Alliance of Genome Resources disease annotations
Evidence codes: IEA electronic annotation

Associated genes (1):
- scn2a.L (sodium channel, voltage gated, type II alpha subunit L homeolog): implicated via orthology, IEA based on SCN2A (Hsa)

Disease: episodic ataxia type 9
An episodic ataxia that is characterized by onset of ataxic episodes in the first years of life that has material basis in heterozygous mutation in the SCN2A gene on chromosome 2q23.
Identifier: DOID:0060965
Synonyms: EA9
Parent terms: is a autosomal dominant disease; is a episodic ataxia
